GO term: endoplasmic reticulum-plasma membrane contact site
Species: Danio rerio
Database: Gene Ontology annotations
Description: A contact site between the endoplasmic reticulum membrane and the plasma membrane, structured by bridging complexes.
Identifier: GO:0140268
Synonyms: endoplasmic reticulum-plasma membrane contact junction; EPCS; ER-plasma membrane contact site; ER-PM contact site
Parent terms: is a organelle membrane contact site
Aspect: cellular component
Evidence codes: ISS sequence or structural similarity

Genes annotated directly (3):
- sacm1la (SAC1 like phosphatidylinositide phosphatase a): located in, ISS
- sacm1lb (SAC1 like phosphatidylinositide phosphatase b): located in, ISS
- saraf (store-operated calcium entry-associated regulatory factor): located in, ISS
